Organism: Homo sapiens
Source: Harmonizome dataset COSMIC Cell Line Gene Mutation Profiles
Set type: cell line
Association: gene-cell line associations by mutation of gene in cell line
Measurement: gene mutation by data aggregation

Genes (386):
A4GALT, ABCA10, ABCA13, ABCB4, ABCB5, ABCC12, ABCC4, ACAD10, ACSS1, ADAM22, ADAMTS17, ADAMTS8, ADGRF1, AFF3, AGPAT3, AGTPBP1, AICDA, AKAP9, ALB, ALK, ALKBH1, ALPI, ALPK3, AMBRA1, ANKRD11,
ANKRD17, ANKRD36C, ANO9, AP1S1, AP3M1, APOB, APOBEC3B, AQP4, ARAP2, ARFGAP1, ARHGAP33, ARHGEF40, ATAD2, ATF2, ATP2B3, ATR, AUH, AXIN1, BCL6B, BEND3, BLTP2, BMP7, BRCA1, BTN3A3, C4A,
C4B, CA5A, CACNA1I, CARD11, CASP5, CATSPERG, CCDC141, CCR6, CD109, CDC27, CDC42BPA, CDHR2, CDK11B, CDYL, CENPE, CEP162, CHAF1A, CHKA, CHST14, CMKLR1, COL16A1, COL4A3, COL4A4, COL4A5, COQ4,
CORO1C, CRMA, CRYBG1, CSMD1, CST9LP1, CSTF3, CTNNA2, CWC27, CYP11B2, CYP24A1, CYTH1, DAG1, DCLK2, DDC, DDX54, DENND5B, DHX36, DHX38, DIRAS1, DKC1, DMRT3, DNAH14, DNAJC6, DNASE1, DOCK11,
DOCK3, DPEP2, DQX1, DSCAML1, DTHD1, DTWD2, DVL2, DYNLT3, E2F8, EBF3, EIF3F, EIF4G2, EIF5B, EMC2, EPB41, EPHA7, EPHB6, EPHX2, ERP44, ESRRB, EVI5, EYS, FAM151B, FAM90A20, FANCG,
FASTKD3, FAT4, FGA, FKBP10, FOXI1, FREM2, FRG2C, FRYL, GGA2, GHR, GLIPR1L2, GLIS2, GLRB, GLYATL2, GMNC, GNA11, GPBP1L1, GPER1, GPR162, GPR20, GREB1, GSTA2, GSTA3, H2AC6, HBD,
HBS1L, HECW1, HELZ2, HIVEP2, HLA-DQA2, HLA-DRB5, HSD11B2, HSPB1, HYDIN, IGF2BP1, IGSF8, IGSF9B, IL11RA, IL17C, IL25, IL7R, IRAG1, ITGAE, ITPRIPL1, JAK3, KANK4, KANSL3, KASH5, KBTBD12, KCND1,
KIF13A, KIF26B, KIF27, KIFC1, KIR3DL2, KPNA1, KRTAP10-4, LAMB4, LCE1A, LDLR, LGALS14, LIN7B, LLGL2, LRP1, LRRC40, LRRC42, LRRCC1, LRWD1, LTK, LYVE1, MAGI1, MAGIX, MAP3K4, MAP7D2, MAPDA,
MARVELD3, MED24, METTL4, MGAM, MICALL2, MPP3, MPZL3, MROH2A, MRPS22, MSH4, MST1R, MUC17, MUC4, MUC5AC, MUC5B, MUCL3, MYBPC3, MYO5C, MYO7B, MYOM2, N4BP1, N4BP2, NDUFA6, NEK4, NEU1,
NEXMIF, NIFK, NOC3L, NPC1, NRCAM, NTM, NUP214, NWD1, ODAM, OGA, OR13C5, OR1A2, OR1S1, OR1S2, OR2C1, OR4A5, OR4N2, OR4S1, OR52J3, OR5D3, OR9G1, OR9G4, OTOG, P2RX4, PASK,
PCDHAC1, PCDHB10, PCYT1B, PDCL3, PDE4D, PFKFB1, PGAM2, PGLS, PGR, PHC1P1, PHRF1, PHYKPL, PIGF, PIGO, PIK3IP1, PIKFYVE, PIP, PLA2G4F, PLA2R1, PLCB1, PLEKHA7, PLTP, POLA1, POLE, PPFIA2,
PPFIA4, PRDM9, PRKCB, PRPF40B, PRSS3, PTCH1, PTEN, PTPN13, RAB36, RAD51AP1, RAD54L2, REEP4, RGS5, RIMS2, RINT1, RIOK1, RIPK4, RNASEH2C, RP1L1, RPS5, RSPH10B2, RSPO4, RUSC2, RYR3, SAGE1,
SAMD7, SAP130, SATB2, SCN2A, SCRIB, SDR9C7, SEPTIN10, SERPINA1, SERPINB5, SERPINB8, SETD1A, SEZ6L2, SLC22A17, SLC22A3, SLC25A23, SLC27A2, SLC38A10, SLC39A2, SLC47A2, SLC51B, SLC5A8, SLC6A18, SLC6A19, SMARCAD1, SMCHD1,
SMTNL1, SNRNP35, SNW1, SPATA16, SPTB, SRPRA, SRSF11, STAB2, STARD9, STON1-GTF2A1L, STRN3, SYP, TARBP2, TARS2, TBCCD1, TBXA2R, TEP1, TFAP2D, TJP1, TLN2, TLR6, TLR8, TMED6, TMEM132D, TMEM182,
TMEM225, TMEM44, TNFAIP8, TP53, TRAPPC9, TRHDE, TRIM2, TRIM49C, TRPM5, TRPV5, TSPYL5, TUBA1C, UBA1, UBASH3A, UBIAD1, UBL7, UBR5, UGGT2, UNC80, USP47, UTP6, VPS13D, VTA1, VWA3A, XKR7,
ZBTB24, ZFHX4, ZFP42, ZNF100, ZNF106, ZNF337, ZNF395, ZNF662, ZNF790, ZSCAN5DP, ZSWIM8

Set: SF126
